# delta-type opioid receptor binding

Organism: Mus musculus
Source: Gene Ontology annotations
Aspect: molecular function
Evidence codes: ISO sequence orthology

Binding to a delta-type opioid receptor.

Genes annotated directly (1):
- Grk2 (G protein-coupled receptor kinase 2): enables, ISO

Identifier: GO:0031850
Parent terms: is a opioid receptor binding
